Organism: Homo sapiens
Source: TransmiR v3, literature

Activated microRNAs (9):
- hsa-mir-195: Mouse primary hepatocytes, ChIP; PMID 29465312
- hsa-mir-96: PMID 25531317
- hsa-mir-942: LX2, ChIP; PMID 30097701
- hsa-mir-139: human Tenon's fibroblasts;HEK-293T, ChIP, Luciferase reporter assay; PMID 30648255
- hsa-mir-520e: A549, ChIP; PMID 30475986
- hsa-mir-4256: SGC-7901, ChIP, Luciferase reporter assay; PMID 37415735
- hsa-mir-300: HEK-293T, Luciferase reporter assay; PMID 37273781
- hsa-mir-362: HEK-293T, EMSA, ChIP; PMID 31215741
- hsa-mir-27a: feedback loop; PMID 26600197

Repressed microRNAs (2):
- hsa-mir-145: human umbilical vein endothelial cells, ChIP, Luciferase reporter assay; PMID 30784922
- hsa-mir-30d: feedback loop; PMID 26432290

Transcription factor: SMAD2 (SMAD family member 2)
